Organism: Homo sapiens
Source: Probes & Drugs

Targets (12):
- PRKD2 (protein kinase D2): inhibitor; biochemical pActivity 5.9
- GAK (cyclin G associated kinase): inhibitor; biochemical pActivity 6.22
- PIK3CA (phosphatidylinositol-4,5-bisphosphate 3-kinase catalytic subunit alpha): inhibitor; biochemical pActivity 6.76
- MAPK9 (mitogen-activated protein kinase 9): inhibitor; biochemical pActivity 6.78
- NLK (nemo like kinase): inhibitor; biochemical pActivity 5.77
- GSK3B (glycogen synthase kinase 3 beta): inhibitor; biochemical pActivity 5.84
- MAPKAPK2 (MAPK activated protein kinase 2): inhibitor; biochemical pActivity 5.81
- CSNK1D (casein kinase 1 delta): inhibitor; biochemical pActivity 5.67
- MAPK10 (mitogen-activated protein kinase 10): inhibitor; biochemical pActivity 6.16
- MAPK14 (mitogen-activated protein kinase 14): inhibitor; biochemical pActivity 6.08
- PRKD3 (protein kinase D3): inhibitor; biochemical pActivity 5.6
- RET (ret proto-oncogene): inhibitor; biochemical pActivity 5.87

Compound: GW829906X
